# Gout

Organism: Homo sapiens
Source: Human Protein Atlas

Genes (2):
- HPRT1 (hypoxanthine phosphoribosyltransferase 1)
- PRPS1 (phosphoribosyl pyrophosphate synthetase 1)
